CEBPD (Homo sapiens): relations recorded in MSigDB transcription factor motif sets

CEBPD controls expression of AAR2; ABHD11; ACE; ADK; AMMECR1L; ANKRD11; ANKRD22; APEX2; ARID1B; ARID4B; ARIH1; ARL3; ARRDC3; ASB18; ATF3; ATP13A4; BDNF; BHLHE22; BTLA; BUD31; C2CD2; C7orf33; CACNA2D3; CARMIL1; CAVIN2.
CEBPD controls expression of CCDC47; CCND2; CCNL1; CDC42; CDIN1; CDK6; CELF4; CER1; CFB; CHD2; CHST15; CITED2; CLIP1; CNOT1; CNTNAP2; COPS2; CPS1; CREB5; DAB1; DCTN2; DDX42; DDX52; DEFB1; DLGAP4; DMD.
CEBPD controls expression of DNASE2B; DOCK3; DOK3; DPF3; DTD2; DTNA; ECHDC2; EFEMP1; EGFR; FABP4; FAM24B; FAM53C; FAM91A1; FBXW7; FCMR; FEZF2; FLI1; FOS; FOSB; FOXA2; FOXO3; FOXP1; FOXP2; G0S2; GABRA3.
CEBPD controls expression of GALK2; GAREM1; GGPS1; GJB1; GLA; GLRA2; GPC4; GPD1; GPR22; GPR85; GRK2; GRM7; GTF3C2; H2AZ1; HDGF; HEPACAM; HNRNPH1; HNRNPH2; HOXA11; HOXA3; HOXB8; HOXB9; HOXC13; HOXC4; HOXD12.
CEBPD controls expression of HSH2D; IGFALS; IKZF2; IL1RN; IL23A; INTS5; ITGA5; ITGB3BP; ITGBL1; ITPR3; JUN; KCNS3; KDM6A; KLK9; KRT25; KTN1; LCOR; LHX6; LINC00114; LINC00305; LIPG; LMO3; LRATD2; MAB21L2; MAP2K3.
CEBPD controls expression of MAPK9; MARCKS; MBNL1; MBNL2; ME3; MIDEAS; MITF; MRPS18B; NDUFA4; NEDD4; NEO1; NEUROD1; NEUROG1; NNMT; NOTCH1; NR1H3; NR4A1; NREP; NSD1; NSMCE2; ORMDL2; OSM; OTP; PAK6; PCBP1.
CEBPD controls expression of PCSK2; PDAP1; PDE1B; PI15; PIK3R1; PIPOX; PLA2G4A; PLEKHA6; PPM1A; PPP1R10; PRDM8; PREPL; PTCH1; PTEN; PTGIR; PTGR3; PTPRN; RAB3IP; RARB; RASL10B; RBFOX1; RBM39; RC3H2; RIN1; RNF103.
CEBPD controls expression of RNF17; RORA; RPA3; RPH3A; S100A3; S100A9; S1PR5; SARNP; SBSN; SDK1; SEMA3A; SEMA6D; SERPINF1; SFXN2; SGIP1; SLC25A35; SLC35C2; SLC44A1; SLC4A10; SLC7A11; SMAD1; SPATA8; SPIB; SPRR1B; SREBF2.
CEBPD controls expression of SRSF1; SRSF8; STC1; STC2; STX19; SYT11; TAC1; TAL2; TBX6; TFE3; THRA; TIMP3; TLX2; TNKS1BP1; TNNC2; TNS2; TRIB1; TRPM3; TSHZ3; TTC12; UBALD2; UBE2E2; UNC13D; USP9X; VAMP3.
CEBPD controls expression of VIPR2; WARS1; WBP1; WNT10B; WNT6; ZBTB10; ZBTB12; ZBTB18; ZEB2; ZFYVE9; ZNF423; ZNF428; ZNF687.